Organism: Homo sapiens
Source: ChEA3 tissue library, upper GI
Content: genes co-expressed with the factor in samples of this tissue

Co-expressed genes (300):
CAPN1, ANXA8, WNT3A, COL17A1, SACK1H, KRT5, FASN, SCD, RP11-262H14.5, DHCR24, KCNJ5-AS1, ATP1A1, AHCY, JUP, UGT1A3, NHSL3, PADI3, RP11-598P20.3, UGT1A6, ESRP1, CS, G6PD, SERPINB5, EGFR, NUP210,
KRT74, ALG1L6P, TSSK6, EIF4G1, CDH3, RCC2, ST13P4, CD109, ITGB4, PKM, RANGAP1, SSTR5, NUP188, ULBP3, PRPS1P2, MTSS2, PAX7, GJA3, SLC1A5, TIGD3, ITGA6, EMX1, BNC1, GTF2IP5, XPOT,
AC090945.1, GEMIN8P4, RP5-961K14.1, HOXD11, HMX1, RP11-274B21.4, EIF4H, UGT1A2P, RP13-39P12.2, LAMA5, CDC25B, SAPCD2, SLC25A5P5, PKDREJ, CCDC71, TKT, POLR2A, PCNPP1, TEX19, XRCC6, SUMF2, KLRG2, VAX2, LMNB1, RP11-989E6.13,
AC005336.4, TTLL12, RP11-146E13.5, HDGF, MYOF, ALX4, SLC9A3P2, CNOT1, GTF3C1, GLUD1, NEK2P4, RPS2P5, ZNF572, RPS6KA4, P4HB, GOT2, ESPL1, DUSP5P1, PDIA3, FERMT1, IRX2-DT, HNRNPA1P59, ADGRG1, XRCC6P2, MMP14,
MROH6, POM121, ISY1-RAB43, RP11-5P18.10, ABHD17AP4, HOXD12, IQGAP1, C1QL4, TLX1, EIF5A, PKP1, FAM53A, GSR, KLK6, LHX3, PYGL, KRT9, ANXA2P1, TVP23C-CDRT4, RP11-500M8.7, FAM201B, OR7C2, LGALS3BP, TP53TG5, LAD1,
RP11-603B24.2, HOXC10, PLK1, TPD52L2, HOXC13, FBXL19, BNIP3P11, TUBA4A, AL021546.6, JAG1, UBQLN1, IRAK1, ATP2A2, SLC7A1, YWHAG, CCDC187, TP63, PTBP3, ALDOA, YWHAZP2, DIAPH1, OAS3, SF3B3, IARS1, MTX1LP,
CELSR2, CCT5, FOXM1, AJUBA, HMGA1, DARS2, ANKRD52, RP11-651P23.4, AC018641.7, BTBD16, SRP9P1, RANP1, SLC7A8, TBC1D2, EEF1A1P16, GPC1, WNT7B, B4GALT5, UNC13D, EIF3C, HOXD13, INHA, SLC25A43, PSPHP1, ATXN2L,
KLK14, RP11-61N20.3, CRYBB2, YBX1P2, YBX1, SSU72L5, CSE1L, SHMT1, NSUN2, NCAPD2, PGAM1, DEFB126, C11orf42, XXBAC-BPG246D15.9, ST13P3, GANAB, HSPE1-MOB4, EIF3B, SLC3A2, GARS1, IQCJ-SCHIP1, RP11-434D2.11, LMNA, IARS2, MYBL2,
MYBBP1A, NUP205, AC011290.5, ZNF488, HNRNPA3P10, DDR1, ARTN, RAVER1, NACC1, NUTM2G, PABPC1, PPIAP9, UTP4, C1QBPP2, AGRN, NUTM2F, HSFX1, HNRNPK, SLC7A5, VAV2, HSPE1P3, HTR6, KRT8P48, SENP3, AL109923.1,
ARF3, ALPP, POTEF, PRRC2B, RPL9P29, H2BW1, ACTG1P1, AZIN1, SSU72L2, UBQLN4P1, ELF4, POLD2P1, IGLV5-52, CD44, KRT8P14, ESPNL, TSSK5P, LAMP1, APH1A, ITPRID2, MARS1, RP11-343C2.11, PAK6, PSAT1, RP11-540B6.2,
DLG5, FIBCD1, PKP3, RHOD, TFRC, RP11-216L13.21, EN1, NECTIN1, PLS3, HNRNPA1P8, SHMT2, HNRNPA3P12, SLC16A1, CAPRIN1, RP3-323B6.1, GOLGA8K, MSN, HNRNPA1P35, NUDT4B, NUDT4P2, PFN1, CCT6A, RP4-641G12.4, SCRIB, TAGLN2,
MCM7, ILRUN, PPAN-P2RY11, TPM3, DLST, HNRNPA1P26, FSCN1, KLK9, RP4-730K3.3, GAPDHP38, AP1B1, ATP5F1B, HMGA1P8, VOPP1, GAPDH, TMEM250, ANKRD63, SPTBN2, ATP5MF-PTCD1, AARS1, CHMP4B, PRNP, MICALL1, YWHAZP4, ADAR

Transcription factor: GRHL2 (grainyhead like transcription factor 2)
